RAP2C (Homo sapiens): relations recorded in MSigDB transcription factor motif sets

RAP2C has its expression controlled by AR; ELK1; ESR1; ESRRA; ETS1; ETS2; GABPA; GABPB1; GABPB2; JUN; KLF12; LEF1; MAZ; MEF2A; MSX1; PAX4; REL; RELA; SP1; TFAP4.